# Six3 (sine oculis-related homeobox 3)

Organism: Mus musculus
Source: TFLink, small- and large-scale evidence

Targets (5):
- Wnt1 (WNT family member 1)
- Wnt8b (WNT family member 8B)
- Crygd (crystallin, gamma D)
- Pax6 (paired box 6)
- Shh (sonic hedgehog signaling molecule)
